# delayed onset of mitochondrial fission during cellular response to hydrogen peroxide

Organism: Schizosaccharomyces pombe
Source: PomBase single-locus phenotype annotations

A cellular process phenotype observed in the vegetative growth phase of the life cycle in which mitochondrial fission, the division of a mitochondrion into two or more separate compartments, begins later than normal during a cellular response to hydrogen peroxide.

Genes whose perturbation gives this phenotype (1):
- ptc4 (mitochondrial serine/threonine protein phosphatase PP2C catalytic subunit Ptc4): ptc4delta (deletion, microscopy) PMID:22139357

Identifier: FYPO:0004341
Synonyms: delayed mitochondrial fission during cellular response to hydrogen peroxide; delayed onset of mitochondrial division; delayed onset of mitochondrial fission during cellular response to H2O2; delayed onset of mitochondrial fission during cellular response to hydrogen peroxide during vegetative growth; delayed onset of mitochondrial fission during vegetative growth
Parent terms: is a abnormal mitochondrial fission
